Organism: Homo sapiens
Source: Alliance of Genome Resources disease annotations
Evidence codes: IAGP association of genotype and phenotype; IEA electronic annotation; IMP mutant phenotype

Associated genes (2):
- MPZ (myelin protein zero): implicated via orthology, IEA based on Mpz (Mmu)
- SOX10 (SRY-box transcription factor 10): implicated, IAGP; IMP PMID:25959061 | implicated via orthology, IEA based on Sox10 (Mmu)

Disease: PCWH syndrome
A syndrome that is characterized by the association of the features of Waardenburg-Shah syndrome (sensorineural hearing loss, pigmentary abnormalities and Hirschsprung disease; see this term) with neurological features, including: neonatal hypotonia, intellectual deficit (of variable severity), nystagmus, progressive spasticity, ataxia and epilepsy, and has material basis in heterozygous mutation in the SRY-box 10 (SOX10) gene on chromosome 22q13.
Identifier: DOID:0090111
Synonyms: neurologic Waardenburg-Shah syndrome; PCWH; Peripheral demyelinating neuropathy-central dysmyelinating leukodystrophy-Hirschsprung disease-Waardenburg syndrome; Peripheral Demyelinating Neuropathy, Central Dysmyelination, Waardenburg Syndrome, and Hirschsprung Disease; Waardenburg-Shah syndrome, neurologic variant
Parent terms: is a Hirschsprung's disease; is a polyneuropathy; is a Nervous System Heredodegenerative Disorders; is a Waardenburg syndrome
